Organism: Homo sapiens
Source: Alliance of Genome Resources disease annotations
Evidence codes: IAGP association of genotype and phenotype

Associated genes (1):
- CFAP300 (cilia and flagella associated protein 300): implicated, IAGP

Disease: primary ciliary dyskinesia 38
A primary ciliary dyskinesia characterized by significant loss of both the inner and outer dynein arms, chronic airway disease, recurrent sinopulmonary infections, and laterality defects in about half of patients that has material basis in homozygous or compound heterozygous mutation in the CFAP300 gene on chromosome 11q22.1.
Identifier: DOID:0111852
Synonyms: CFAP300-RELATED CONDITION; CILD38; primary ciliary dyskinesia 38 with or without situs inversus
Parent terms: is a autosomal recessive disease; is a primary ciliary dyskinesia
